GO term: 22alpha-hydroxysteroid 23-monooxygenase activity
Species: Arabidopsis thaliana
Database: Gene Ontology annotations
Description: Catalysis of the reaction: (22S,24R)-22-hydroxy-5alpha-ergostan-3-one + O2 + reduced [NADPH--hemoprotein reductase] = 3-dehydro-6-deoxoteasterone + H+ + H2O + oxidized [NADPH--hemoprotein reductase]. Also converts 3-epi-6-deoxocathasterone to 6-deoxotyphasterol.
Identifier: GO:0102097
Synonyms: (22S)-22-hydroxy-5alpha-campestan-3-one C-23 hydroxylase activity
Parent terms: is a oxidoreductase activity, acting on paired donors, with incorporation or reduction of molecular oxygen, reduced flavin or flavoprotein as one donor, and incorporation of one atom of oxygen
Aspect: molecular function
Evidence codes: EXP inferred from experiment; IEA electronic annotation

Genes annotated directly (2):
- CYP90D1 (cytochrome P450, family 90, subfamily D, polypeptide 1): enables, EXP PMID:17138693; IEA
- ROT3 (Cytochrome P450 superfamily protein): enables, EXP PMID:17138693; IEA
